# increased susceptibility to non-insulin-dependent diabetes

Organism: Mus musculus
Source: Mouse Genome Informatics, Mammalian Phenotype annotations of single-gene genotypes

increased likelihood to develop non-insulin-dependent diabetes

Genes whose perturbation gives this phenotype (3):
- Uox (urate oxidase): Uox<em1Cli>/Uox<em1Cli> PMID:28729031
- Lepr (leptin receptor): Lepr<tm1Jke>/Lepr<tm1Jke> PMID:25157166
- Tgfbi (transforming growth factor, beta induced): Tgfbi<tm1Jwu>/Tgfbi<tm1Jwu> PMID:24728038

Further genes annotated to more specific terms (1):
Trp53inp1

Identifier: MP:0020087
Parent terms: is a abnormal susceptibility to non-insulin-dependent diabetes
Child terms with annotated genes: increased susceptibility to diet-induced non-insulin dependent diabetes (2)
